HOXA5 (homeobox A5)
Homo sapiens, ChEA3, GTEx co-expression library

Content: the 300 genes whose expression follows the factor's most closely across GTEx samples

Co-expressed genes (300):
PPIAP46, ZNF836, CYP11B1, LINC01502, CIMIP2B, ALAS1, LINC01807, FDX1, SCARB1, RXFP3, PYY2, KCNK3, SOAT1, RARRES2, MGARP, CYP21A2, CYP11A1, MAP3K15, C2CD2, LINC00887, AKR1B1, KLHDC8B, SEMA6A, FDXR, LINC01778,
SLC47A1, CYB5B, TBX3, RBBP7, EOLA2, ALKAL2, HSD3B2, SPTSSA, SLC16A9, MCOLN3, CYP17A1-AS1, EVX1, IFITM10, DHCR24, MOB4, ZNF275, STAR, MTRNR2L5, ZNF616, NR5A1, ASB4, RMDN2, CELA1, GSTA4, HOXA6,
CLRN1, C1QTNF1-AS1, AS3MT, CYP17A1, LDLR, HOXA-AS3, SNORA59B, SCAP, HOXB5, HSPE1, WHRN, CILK1, KIF16B, SLC8B1, PAPSS2, HOXB7, LINC02691, PHACTR2, MC2R, CREBL2, EOLA1, CYP11B2, NPC1, MRAP, KCNJ5,
LINC01814, LINC02363, TMEM138, CYP21A1P, GSTA3, HOXA2, CYP2W1, GALM, LINC00473, HOXB6, CCN3, HOXA3, ZBTB21, HSPD1, DUSP16, ABCC3, PAQR5, EPHX1, AMHR2, MRPL49, ABCB1, INAFM1, SLC23A2, RDX, ZNF503-AS2,
RBKS, TM7SF2, LONP1, HDHD3, RGN, SIRT1, ZNF503, CTSA, HOXB2, RARS2, SH3BP5, HOXA4, HOXB3, MEIS1, ABCF3, GML, ZNF141, HOTAIRM1, CYYR1, GSTA1, FOSL2, ZNF331, ZNF280A, ZNF75D, IDH1,
BST2, SEMA6A-AS1, ERN1, PRKD3, CD46, WHR1, JAZF1, TKFC, GNS, GASK1B, NBPF1, ZNF219, LRRC58, TAFA4, KCTD3, CYB561A3, HOXB4, ECE1, ABCD1, HOXA7, ABCA1, LRMDA, ALDH3A2, SGSH, CTNNAL1,
PZP2P, MRPL33, P3H2, PORCN, GIPC2, POR, SREBF1, KLHL4, ACSF2, MEIS1-AS2, DDR2, AOX1, DLK1, PARP3, VEPH1, DAB2, SNTB1, ATP1B3, HOXD4, BABAM2, MORC4, VAT1, PHF10, DEXI, NCBP2L,
CAMK1, SVIL-AS1, VSTM4, GSTA5, H19, ARHGEF40, KCNQ1, GNPTG, PRDX3, ZNF117, PBX3, DXO, SYAP1, PABPC5, MERTK, CDKN1C, MINAR1, C8orf33, DNAI3, SLC40A1, ZNF571, MGST1, COMMD6, EPHB4, HELQ,
ZSWIM5, MVP, LIMS1, HIBADH, DISP1, ARHGAP18, TSPAN12, HOXD3, SIAH2, NIT1, PABPN1L, CCDC69, BMP1, RANBP2, UBE2O, PEX3, VAPA, FBXL7, RWDD4, ABCG1, HDAC7, SLIT2, NR0B1, SEMA3B, TLR3,
ATG5, PLEK2, TMEM41A, VSIG10, THAP2, ABTB2, SAT2, KCNN2, FNDC4, HOXD8, DDB1, REPS1, ELP1, PELO, TBC1D4, CHCHD2, TXN2, ST3GAL4, MED12, PDE8A, PRLR, MAP3K5, AADAC, ITGA1, FBXO9,
NHLRC4, IREB2, TESK1, PPIF, BORCS7, CERS2, KHDC1, FAM114A1, BTN2A3P, TOB1, GATA6, SHH, MED4-AS1, QPCT, CASP9, ABHD14B, TMEM218, DGAT1, AKT1, COBLL1, DLG5, HMBOX1, UNG, SH3PXD2B, VAMP5,
UROD, ZNF160, BCAT2, CACNA1D, EDA, LINC01798, RSPO3, ENPP3, LRRC38, RIPOR3, TMEM14C, LZTS2, MED15, ERV3-1, PLAGL1, TRIM24, KLHL29, PTP4A1, NECAB3, GRPEL1, CCDC134, CPEB4, HTR2B, METTL17, RAB20
